Organism: Homo sapiens
Source: Enrichr library PhenGenI Association 2021
Set type: genes mapped to variants associated with a trait
Resource: https://www.ncbi.nlm.nih.gov/gap/phegeni

Genes (48):
ANO5, CACNA2D4, CAMKMT, CMC1, CRYGS, CSMD1, DGKG, ELAC2, EOMES, FAXC, GNG5P5, HIVEP1, HS3ST3A1, HTR1A, ISCA1P1, ISX, ITGA9, ITGA9-AS1, KAT2B, KCND2, KRT18P63, LARGE-AS1, LOC101928280, LOC339568, LRTM2,
MGAT5B, MIR3135A, MOV10L1, MRPS21, NAP1L4P3, NCK2, NFASC, PKNOX2, PLEKHG1, RGPD2, RNA5SP337, RPL21P46, SAP30L-AS1, SEPTIN9, SH3BP5, SH3BP5-AS1, SIX3-AS1, SNHG20, SNX9, SYNJ2, SYT6, TMEM132D, WDR64

Gene set: Substance-Related Disorders
